tRNA splicing, via endonucleolytic cleavage and ligation
Homo sapiens, Gene Ontology annotations

Splicing of tRNA substrates via recognition of the folded RNA structure that brings the 5' and 3' splice sites into proximity and cleavage of the RNA at both the 3' and 5' splice sites by an endonucleolytic mechanism, followed by ligation of the exons.

Identifier: GO:0006388
Parent terms: is a RNA splicing, via endonucleolytic cleavage and ligation; is a tRNA processing
Child terms with annotated genes: tRNA-type intron splice site recognition and cleavage (5); tRNA exon ligation (3)
Aspect: biological process
Evidence codes: IBA biological aspect of ancestor; IDA direct assay; IEA electronic annotation; IMP mutant phenotype; NAS non-traceable author statement

Genes annotated directly (13):
- CLP1 (cleavage factor polyribonucleotide kinase subunit 1): involved in, IDA PMID:17495927; IMP PMID:24766809; IMP PMID:24766810; IBA; 1 more
- DDX1 (DEAD-box helicase 1): involved in, IMP PMID:24870230; NAS PMID:24870230
- RTCB (RNA 2',3'-cyclic phosphate and 5'-OH ligase): involved in, IDA PMID:21311021; IDA PMID:24870230; NAS PMID:24870230; IEA; 1 more
- RTRAF (RNA transcription, translation and transport factor): involved in, IMP PMID:24870230; NAS PMID:24870230; IBA
- TRPT1 (tRNA phosphotransferase 1): involved in, IBA
- TSEN15 (tRNA splicing endonuclease subunit 15): involved in, IEA
- TSEN2 (tRNA splicing endonuclease subunit 2): involved in, IDA PMID:17495927; IEA
- TSEN34 (tRNA splicing endonuclease subunit 34): involved in, IEA
- TSEN54 (tRNA splicing endonuclease subunit 54): involved in, IDA PMID:17495927
- TSLIG1 (tRNA splicing ligase complex subunit 1): involved in, IDA PMID:24870230; NAS PMID:24870230; IBA
- TSLIG2 (tRNA splicing ligase complex subunit 2): involved in, IDA PMID:21311021; NAS PMID:24870230; IBA
- TSLIG3A (tRNA splicing ligase complex subunit 3A): involved in, NAS PMID:24870230
- TSLIG3B (tRNA splicing ligase complex subunit 3B): involved in, NAS PMID:24870230

Complexes and other annotated entities (1):
- tRNA-splicing ligase complex: involved in, NAS PMID:24870230

Further genes annotated to more specific terms (1):
PYROXD1
